# negative regulation of melanin biosynthetic process (GO:0048022)

Organism: Mus musculus
Source: miEAA, GO Annotations indirect mature

microRNAs (5):
- mmu-miR-1192
- mmu-miR-146a-5p
- mmu-miR-26a-5p
- mmu-miR-495-3p
- mmu-miR-9-5p
